potassium:proton antiporter activity
Macaca mulatta, Gene Ontology annotations

Enables the transfer of a solute or solutes from one side of a membrane to the other according to the reaction: K+(in) + H+(out) = K+(out) + H+(in).

Identifier: GO:0015386
Synonyms: potassium:hydrogen antiporter activity
Parent terms: is a solute:potassium antiporter activity; is a metal cation:proton antiporter activity
Aspect: molecular function
Evidence codes: IBA biological aspect of ancestor; IEA electronic annotation

Genes annotated directly (4):
- SLC9A6 (solute carrier family 9 member A6): enables, IBA; IEA
- SLC9A8 (solute carrier family 9 member A8): enables, IBA; IEA
- SLC9A9 (solute carrier family 9 member A9): enables, IBA; IEA
- SLC9D1 (solute carrier family 9 member D1): enables, IEA

Genes annotated directly: enables, IBA (8):
- SLC9C1 (solute carrier family 9 member C1)
- SLC9A2 (solute carrier family 9 member A2)
- SLC9C2 (solute carrier family 9 member C2 (putative))
- SLC9A4 (solute carrier family 9 member A4)
- SLC9A7 (solute carrier family 9 member A7)
- SLC9A5 (solute carrier family 9 member A5)
- SLC9A1 (solute carrier family 9 member A1)
- SLC9A3 (solute carrier family 9 member A3)
